# prolyl-tRNA aminoacylation

Organism: Canis lupus familiaris
Source: Gene Ontology annotations
Aspect: biological process
Evidence codes: IBA biological aspect of ancestor; IEA electronic annotation

The process of coupling proline to prolyl-tRNA, catalyzed by prolyl-tRNA synthetase. The prolyl-tRNA synthetase is a class-II synthetase. The activated amino acid is transferred to the 3'-OH group of a methionine-accetping tRNA.

Genes annotated directly (2):
- EPRS1 (glutamyl-prolyl-tRNA synthetase 1): involved in, IEA; IBA
- PARS2 (prolyl-tRNA synthetase 2, mitochondrial): involved in, IEA; IBA

Identifier: GO:0006433
Parent terms: is a tRNA aminoacylation for protein translation
